Organism: Homo sapiens
Source: Gene Ontology annotations
Aspect: biological process
Evidence codes: IBA biological aspect of ancestor; IC inferred by curator; IDA direct assay; IEA electronic annotation; IGI genetic interaction; IMP mutant phenotype; ISS sequence or structural similarity

Genes annotated directly (41):
- APOD (apolipoprotein D): involved in, IDA PMID:18842892
- CHID1 (chitinase domain containing 1): involved in, IDA PMID:20724479
- CHRNA7 (cholinergic receptor nicotinic alpha 7 subunit): involved in, IDA PMID:12508119; IDA PMID:16968406; ISS; IEA
- CUEDC2 (CUE domain containing 2): acts upstream of or within, IMP PMID:24882011
- EPHB2 (EPH receptor B2): involved in, IEA
- EXTL3 (exostosin like glycosyltransferase 3): involved in, ISS (part of negative regulation of inflammatory response)
- EZH2 (enhancer of zeste 2 polycomb repressive complex 2 subunit): involved in, IEA
- F2 (coagulation factor II, thrombin): involved in, IDA PMID:20421939
- IKBKB (inhibitor of nuclear factor kappa B kinase subunit beta): involved in, IDA PMID:16968406
- LILRB4 (leukocyte immunoglobulin like receptor B4): involved in, IMP (occurs in myeloid dendritic cell, human) PMID:19380766
- MACIR (macrophage immunometabolism regulator): involved in, IBA
- MEFV (MEFV innate immunity regulator, pyrin): involved in, IMP PMID:26347139
- MIR125A (microRNA 125a): involved in, ISS (has input IL16; occurs in lung) PMID:30089723
- MIR129-1 (microRNA 129-1): involved in, IC (has input CXCL8) PMID:27468870
- MIR135A1 (microRNA 135a-1): involved in, IDA (occurs in nasopharyngeal epithelial cell) PMID:29734196
- MIR136 (microRNA 136): involved in, IDA (occurs in knee joint; has input IL17A) PMID:30233690
- MIR140 (microRNA 140): acts upstream of, IDA (occurs in monocyte) PMID:30321456
- MIR146A (microRNA 146a): involved in, IDA (occurs in alveolar macrophage; has input IL6) PMID:29896267
- MIR16-1 (microRNA 16-1): involved in, ISS (occurs in colon)
- MIR203A (microRNA 203a): involved in, IGI with TNF (has input CXCL8; occurs in keratinocyte) PMID:23608026
- MIR221 (microRNA 221): involved in, ISS (part of defense response to virus; occurs in heart)
- MIR222 (microRNA 222): involved in, ISS (part of defense response to virus; occurs in heart)
- MIR26A1 (microRNA 26a-1): involved in, IDA (has input IL6; occurs in monocyte) PMID:27252421
- MIR338 (microRNA 338): involved in, IDA (has input IL6; occurs in monocyte) PMID:30871575
- MIR378A (microRNA 378a): involved in, IDA (has input IL33) PMID:31824476
- MIR93 (microRNA 93): involved in, IDA PMID:26986724
- MIR98 (microRNA 98): involved in, IDA (occurs in peripheral blood mononuclear cell) PMID:31886314
- NFKB1 (nuclear factor kappa B subunit 1): involved in, IDA PMID:16968406
- NFKBIA (NFKB inhibitor alpha): involved in, IDA PMID:16968406
- NLRC3 (NLR family CARD domain containing 3): involved in, ISS
- NLRP7 (NLR family pyrin domain containing 7): involved in, IMP (happens during cellular response to lipopolysaccharide; has input IL1B) PMID:15817483
- PDCD4 (programmed cell death 4): involved in, ISS; ISS (part of cellular response to lipopolysaccharide; has input IL10); IEA
- PPARA (peroxisome proliferator activated receptor alpha): acts upstream of, IMP (has input IFNG; occurs in hepatocyte; has input IL6; occurs in hepatocyte; has input IL18) PMID:31574452
- PRKCA (protein kinase C alpha): involved in, ISS
- PSG9 (pregnancy specific beta-1-glycoprotein 9): involved in, IDA PMID:27389696
- PYCARD (PYD and CARD domain containing): involved in, IMP PMID:24531343
- RELA (RELA proto-oncogene, NF-kB subunit): involved in, IDA PMID:16968406
- SIRPA (signal regulatory protein alpha): involved in, ISS (occurs in macrophage; part of cellular response to lipopolysaccharide)
- STAT3 (signal transducer and activator of transcription 3): involved in, ISS
- TREM2 (triggering receptor expressed on myeloid cells 2): involved in, ISS (occurs in cornea); IEA
- ZFP36 (ZFP36 zinc finger CCCH-type): involved in, IDA PMID:21606497

Genes annotated directly: involved in, ISS; IEA (7):
ABCD1, ABCD2, ADCY7, APPL2, HMOX1, JAK2, ZC3H12A

Complexes and other annotated entities (1):
- hsa-miR-155-5p: involved in, IDA (part of defense response to bacterium) PMID:20219467

GO term: negative regulation of cytokine production involved in inflammatory response
Any process that stops, prevents or reduces the frequency, rate or extent of cytokine production involved in inflammatory response.
Identifier: GO:1900016
Parent terms: is a negative regulation of cytokine production; is a regulation of cytokine production involved in inflammatory response
Regulates: negatively regulates cytokine production involved in inflammatory response
